cellular response to electrical stimulus
Homo sapiens, Harmonizome dataset GO Biological Process Annotations 2015

Any process that results in a change in state or activity of a cell (in terms of movement, secretion, enzyme production, gene expression, etc.) as a result of an electrical stimulus. (Gene Ontology, GO_0071257)

Link: http://amigo.geneontology.org/amigo/term/GO:0071257
Set type: biological process

Genes (11):
ADSS1, ADSS2, GNAT1, GRM1, MYO6, NEUROD2, NSMF, PALM, REST, RPE65, SLC9A1
